Organism: Sus scrofa
Source: Gene Ontology annotations
Aspect: biological process
Evidence codes: IBA biological aspect of ancestor; IEA electronic annotation; ISS sequence or structural similarity

Genes annotated directly (3):
- SPIRE1 (spire type actin nucleation factor 1): involved in, IBA
- AURKB (aurora kinase B): involved in, ISS
- RHOA (ras homolog family member A): involved in, ISS; IEA

Genes annotated directly: involved in, IBA; IEA (4):
SNX18 SNX33 SNX9 SPIRE2

Further genes annotated to more specific terms (1):
PLK1

GO term: cleavage furrow formation
Generation of the cleavage furrow, a shallow groove in the cell surface near the old metaphase plate that marks the site of cytokinesis. This process includes the recruitment and localized activation of signals such as RhoA at the site of the future furrow to ensure that furrowing initiates at the correct site in the cell.
Identifier: GO:0036089
Parent terms: is a cytokinetic process; is a plasma membrane invagination; part of cytoskeleton-dependent cytokinesis
Child terms with annotated genes: mitotic cleavage furrow formation (2)
